P-type sodium:potassium-exchanging transporter activity
Mus musculus, Gene Ontology annotations

Enables the transfer of a solute or solutes from one side of a membrane to the other according to the reaction: ATP + H2O + Na+(in) + K+(out) = ADP + phosphate + Na+(out) + K+(in).

Identifier: GO:0005391
Synonyms: P-type sodium:potassium-exchanging ATPase activity; sodium/potassium-exchanging ATPase activity; sodium/potassium-transporting ATPase activity; sodium:potassium exchanging ATPase activity; sodium:potassium-exchanging ATPase activity
Parent terms: is a P-type sodium transporter activity; is a P-type potassium transmembrane transporter activity
Aspect: molecular function
Evidence codes: IDA direct assay; IEA electronic annotation; IGI genetic interaction; IMP mutant phenotype; ISO sequence orthology; ISS sequence or structural similarity; TAS traceable author statement

Genes annotated directly (9):
- Atp12a (ATPase, H+/K+ transporting, nongastric, alpha polypeptide): enables, IEA; ISS; ISO
- Atp1a1 (ATPase, Na+/K+ transporting, alpha 1 polypeptide): enables, IMP (occurs in heart) PMID:10360172; IMP (occurs in metanephros) PMID:15485817; IDA PMID:23229519; IEA; 1 more
- Atp1a2 (ATPase, Na+/K+ transporting, alpha 2 polypeptide): enables, IEA; ISS; ISO
- Atp1a3 (ATPase, Na+/K+ transporting, alpha 3 polypeptide): enables, IGI with Agrn (part of regulation of cardiac muscle cell membrane potential) PMID:19376779; IDA (occurs in brain) PMID:19666602; IDA (occurs in neuron) PMID:21418141; IEA; 2 more
- Atp1a4 (ATPase, Na+/K+ transporting, alpha 4 polypeptide): enables, IMP (occurs in sperm) PMID:21187400; IDA PMID:23229519; IEA; ISO; 1 more
- Atp1b1 (ATPase, Na+/K+ transporting, beta 1 polypeptide): enables, ISO; IEA
- Atp1b2 (ATPase, Na+/K+ transporting, beta 2 polypeptide): enables, ISO
- Atp1b3 (ATPase, Na+/K+ transporting, beta 3 polypeptide): enables, ISO
- Cpox (coproporphyrinogen oxidase): enables, TAS PMID:12470976
